Organism: Drosophila melanogaster
Source: Gene Ontology annotations
Aspect: molecular function
Evidence codes: IBA biological aspect of ancestor; IEA electronic annotation

Genes annotated directly (4):
- CG43324 (uncharacterized protein): enables, IEA
- CG8641 (uncharacterized protein): enables, IBA
- Ggamma1 (G protein gamma subunit 1): enables, IEA
- Ggamma30A (G protein gamma subunit 30A): enables, IEA; IBA

GO term: G-protein beta-subunit binding
Binding to a G-protein beta subunit.
Identifier: GO:0031681
Synonyms: G-beta protein subunit binding
Parent terms: is a protein binding
